BAIAP2 (Homo sapiens): relations recorded in MSigDB transcription factor motif sets

BAIAP2 has its expression controlled by FOXA1; FOXA2; JUN; PDX1; REPIN1.